# spermatogenesis

Organism: Sus scrofa
Source: Gene Ontology annotations
Aspect: biological process
Evidence codes: IBA biological aspect of ancestor; IEA electronic annotation; ISS sequence or structural similarity

The developmental process by which male germ line stem cells self renew or give rise to successive cell types resulting in the development of a spermatozoa.

Genes annotated directly (2):
- HORMAD1 (HORMA domain containing 1): involved in, ISS; IEA
- MAEL (maelstrom spermatogenic transposon silencer): involved in, ISS; IBA

Genes annotated directly: involved in, IBA (24):
A0A5G2RK49 A0A8W4FKH5 AR BTBD18 CATSPER1 CCDC28A CNBD2 H1-6 LRGUK MEI4 NICOL1 NR0B1 PAFAH1B2 PAFAH1B3 PIWIL3 SASS6 SLC71A1 SPATC1L SPMAP2 SPMIP7 TDRD6 TTLL3 TTLL8 ZGLP1

Genes annotated directly: involved in, IEA (85):
- ASZ1 (ankyrin repeat, SAM and basic leucine zipper domain containing 1)
- HERPUD2 (HERPUD family member 2)
- SPATA6L (spermatogenesis associated 6 like)
- SPATA6 (spermatogenesis associated 6)
- TCFL5 (transcription factor like 5)
- AKAP4 (A-kinase anchoring protein 4)
- SNRPA1 (small nuclear ribonucleoprotein polypeptide A')
- TDRD9 (tudor domain containing 9)
- FOXJ3 (forkhead box J3)
- LRRC46 (leucine rich repeat containing 46)
- CETN2 (centrin 2)
- FOXA3 (forkhead box A3)
- ZCWPW1 (zinc finger CW-type and PWWP domain containing 1)
- SERPINA5 (serpin family A member 5)
- A0A8W4FLE8
- HSF5 (heat shock transcription factor 5)
- DMC1 (DNA meiotic recombinase 1)
- SUN5 (Sad1 and UNC84 domain containing 5)
- MNS1 (meiosis specific nuclear structural 1)
- SPPL2C (signal peptide peptidase like 2C)
- RGS2 (regulator of G protein signaling 2)
- TESMIN (testis expressed metallothionein like protein)
- ZC3H14 (zinc finger CCCH-type containing 14)
- TBC1D21 (TBC1 domain family member 21)
- IFT81 (intraflagellar transport 81)
- SYCE3 (synaptonemal complex central element protein 3)
- LRRC8A (leucine rich repeat containing 8 VRAC subunit A)
- PNLDC1 (PARN like ribonuclease domain containing exonuclease 1)
- CCDC34 (coiled-coil domain containing 34)
- SLC25A31 (solute carrier family 25 member 31)
- PFN4 (profilin family member 4)
- TMEM203 (transmembrane protein 203)
- CCIN (calicin)
- M1AP (meiosis 1 associated protein)
- HSF2BP (heat shock transcription factor 2 binding protein)
- MYCBPAP (MYCBP associated protein)
- SPAG17 (sperm associated antigen 17)
- SLC19A2 (solute carrier family 19 member 2)
- PUM1 (pumilio RNA binding family member 1)
- PRM1 (protamine 1)
- RACGAP1 (Rac GTPase activating protein 1)
- RSBN1 (round spermatid basic protein 1)
- SOHLH2 (spermatogenesis and oogenesis specific basic helix-loop-helix 2)
- XRN2 (5'-3' exoribonuclease 2)
- CFAP65 (cilia and flagella associated protein 65)
- CCER1 (coiled-coil glutamate rich protein 1)
- SPATA20 (spermatogenesis associated 20)
- HOATZ (HOATZ cilia and flagella associated protein)
- MEA1 (male-enhanced antigen 1)
- EFCAB9 (EF-hand calcium binding domain 9)
- MEIOC (meiosis specific with coiled-coil domain)
- METTL14 (methyltransferase 14, N6-adenosine-methyltransferase non-catalytic subunit)
- HERC4 (HECT and RLD domain containing E3 ubiquitin protein ligase 4)
- IHO1 (interactor of HORMAD1 1)
- CYLC1 (cylicin 1)
- DZIP1 (DAZ interacting zinc finger protein 1)
- CFAP91 (cilia and flagella associated protein 91)
- CYLC2 (cylicin 2)
- ZNF628 (zinc finger protein 628)
- CDYL (chromodomain Y like)
- LGR4 (leucine rich repeat containing G protein-coupled receptor 4)
- DRC7 (dynein regulatory complex subunit 7)
- RBX1 (ring-box 1)
- C13H3orf62 (chromosome 13 C3orf62 homolog)
- ALKBH5 (alkB homolog 5, RNA demethylase)
- SSMEM1 (serine rich single-pass membrane protein 1)
- KATNAL1 (katanin catalytic subunit A1 like 1)
- MORC1 (MORC family CW-type zinc finger 1)
- CFAP54 (cilia and flagella associated protein 54)
- PLN (phospholamban)
- ZDHHC5 (zinc finger DHHC-type palmitoyltransferase 5)
- TSSK3 (testis specific serine kinase 3)
- STK33 (serine/threonine kinase 33)
- CABS1 (calcium binding protein, spermatid associated 1)
- NPR2 (natriuretic peptide receptor 2)
- GK2 (glycerol kinase 2)
- ADGB (androglobin)
- TNP1 (transition protein 1)
- IFT20 (intraflagellar transport 20)
- CRTAP (cartilage associated protein)
- JAG2 (jagged canonical Notch ligand 2)
- ING2 (inhibitor of growth family member 2)
- FOXJ2 (forkhead box J2)
- FBXO47 (F-box protein 47)
- TXNDC8 (thioredoxin domain containing 8)

Genes annotated directly: involved in, IBA; IEA (15):
- C1H14orf39 (chromosome 1 C14orf39 homolog)
- TDRKH (tudor and KH domain containing)
- PIWIL2 (piwi like RNA-mediated gene silencing 2)
- TDRD1 (tudor domain containing 1)
- FKBP6 (FKBP prolyl isomerase family member 6 (inactive))
- RPL10L (ribosomal protein L10 like)
- SHCBP1L (SHC binding and spindle associated 1 like)
- IFT25 (intraflagellar transport 25)
- PIWIL1 (piwi like RNA-mediated gene silencing 1)
- TDRD7 (tudor domain containing 7)
- SPATA25 (spermatogenesis associated 25)
- PMFBP1 (polyamine modulated factor 1 binding protein 1)
- TSKS (testis specific serine kinase substrate)
- BRDT (bromodomain testis associated)
- STRA8 (stimulated by retinoic acid 8)

Genes annotated directly: involved in, IEA; IBA (4):
SPATA16, SPATA32, TDRP, TNP2

Genes annotated directly: involved in, IEA; ISS (4):
BAG6 GJA1 PRM2 TRIP13

Genes annotated directly: involved in, ISS (8):
- DDX4 (DEAD-box helicase 4)
- SOX9 (SRY-box transcription factor 9)
- GPX4 (glutathione peroxidase 4)
- VDAC3 (voltage dependent anion channel 3)
- HMGB2 (high mobility group box 2)
- SOD1 (superoxide dismutase 1)
- KIT (KIT proto-oncogene, receptor tyrosine kinase)
- TYRO3 (TYRO3 protein tyrosine kinase)

Further genes annotated to more specific terms (91):
DDX25, CCDC136, VPS54, DNALI1, IZUMO3, SPINK2, TSSK6, SPEF2, CATSPERE, CCDC146, A0A8W4FQS3, CATSPERZ, IQCN, FNDC8, CATSPERB, CFTR, ARMC12, SYCP3, AGFG1, TMEM232, SPACDR, TTC21A, CFAP58, RNF8, CABYR,
RFX2, SOX30, KAT5, PSME4, PYGO1, TSSK2, GALNTL5, TTLL5, TOPAZ1, DNAH3, CFAP61, TPGS1, CHD5, BSPH1, RHBDD1, RSPH6A, CATSPER3, PLD6, ADGRG2, LOC100153093, BBOF1, ZPBP, PCSK4, FAM209B, DRC9,
ROPN1L, NME5, ACRBP, IQCF1, GARIN1A, SLC26A3, SPACA1, TTLL1, CCDC42, PDCL2, SEPTIN14, CATSPERD, MEIG1, DEFB4A, TUBG2, FXR1, DPY19L2, CFAP44, ABHD2, YTHDF2, ADAD2, CFAP97D1, CEP131, ZMYND12, ROPN1,
ELSPBP1, FAM170A, CFAP206, CFAP157, SEC23IP, TDRD5, BSP1, CFAP20, CCR6, DNAH1, CHN2, DNAH12, CCDC181, CATSPER2, CFAP43, ACTL9

Identifier: GO:0007283
Synonyms: generation of spermatozoa
Parent terms: is a developmental process involved in reproduction; is a male gamete generation
Child terms with annotated genes: spermatogonial cell division (1); male germ-line stem cell asymmetric division (2); spermatocyte division (1); spermatid differentiation (121); spermatid cytoplasm removal during spermiation of flagellated sperm (1)
